asymmetric neuroblast division (GO:0055059)
Caenorhabditis elegans, WormEnrichr library GO Biological Process GeneRIF Predicted zscore

Set type: genes predicted for the term from their co-expression with genes already linked to it

Genes (200):
ZK512.1, ani-1, sgo-1, F33E2.5, C06E1.1, unc-39, EEED8.15, let-418, Y17G9B.2, die-1, emb-5, Y82E9BR.17, htz-1, T05H10.4, cam-1, Y82E9BR.1, F53G2.1, F53H1.4, mig-13, swsn-9, efl-1, C40A11.2, tab-1, cic-1, bet-2,
mrg-1, R11G1.7, F20C5.6, bath-9, top-1, eya-1, citk-1, ccr-4, mis-12, spig-12, C39B5.2, fkh-2, hlh-2, R04A9.7, zen-4, kbp-2, E02D9.1, lsy-22, Y71F9AL.6, arrd-4, hrpr-1, dpy-27, pola-1, ced-11, capg-1,
kle-2, tres-1, baz-2, nova-1, ceh-86, hcp-6, Y41D4A.3, igcm-3, lipl-7, mnp-1, F48E3.6, C40A11.6, hmp-1, cya-1, skr-21, arrd-1, ced-4, pbrm-1, F36H5.4, cec-4, cpg-24, top-2, hil-3, mdt-9, Y71F9AL.7,
lsy-2, adr-1, elof-1, swsn-1, C01G6.3, ubc-3, T28F2.2, his-72, dsl-3, sdc-1, spdl-1, nrde-3, unc-37, ceh-58, R08B4.3, fbxc-51, nono-1, Y65A5A.1, atz-1, hel-1, sptf-1, swsn-4, hlh-14, F44F1.6, sex-1,
cdl-1, swsn-6, phf-10, hil-2, ZK484.3, tsp-21, clec-266, pig-1, chd-3, F52D10.2, hmg-1.1, cnd-1, coh-1, T24B8.3, div-1, asd-1, cht-1, F54D5.5, Y42H9AR.4, C35E7.5, F12F6.1, skr-20, rsp-6, his-24, T26C12.3,
mab-20, hmg-1.2, igcm-4, alg-2, lin-53, C08F1.11, fbxb-77, hrpa-1, inx-3, nrd-1, H28G03.2, ttr-52, zeel-1, cec-8, inx-2, sto-1, chdp-1, bath-10, rabr-1, W04A8.4, cdc-14, dpy-26, sorf-1, attf-2, ZK930.6,
rsp-2, sys-1, hmg-11, ceh-36, sam-4, dmd-5, cdc-25.2, cav-1, elt-1, T05H4.11, ergi-1, swan-1, C05D9.7, snfc-5, C17E4.20, C07D10.5, swsn-7, set-1, cnt-2, mig-14, cec-5, fbxb-101, cfz-2, unc-84, dscc-1,
F53B3.5, T23C6.4, mcm-7, fbxb-88, ZK1053.4, lbp-1, C05G5.5, dpff-1, lido-9, fbxc-40, hlh-16, ced-9, cdt-1, ham-1, C08F1.10, mdt-18, tam-1, T09B4.5, cyd-1, mls-2, fbxc-25, efn-4, C40A11.4, cyk-4, R11H6.2
